Organism: Mus musculus
Source: Gene Ontology annotations
Aspect: biological process
Evidence codes: IDA direct assay; IEA electronic annotation; IGI genetic interaction; IMP mutant phenotype; ISO sequence orthology; ISS sequence or structural similarity

Genes annotated directly (13):
- Tnfrsf1a (tumor necrosis factor receptor superfamily, member 1a): involved in, IMP PMID:10678933; IGI with Rela PMID:10702415
- Tradd (TNFRSF1A-associated via death domain): involved in, ISO PMID:8565075
- Ripk1 (receptor (TNFRSF)-interacting serine-threonine kinase 1): involved in, IMP PMID:26555174
- Casp8 (caspase 8): involved in, IMP PMID:9729047; IDA PMID:9837723; IEA; ISO
- Pak2 (p21 (RAC1) activated kinase 2): acts upstream of or within, ISO
- Zc3h12a (zinc finger CCCH type containing 12A): involved in, IDA PMID:21971051
- Htr2a (5-hydroxytryptamine (serotonin) receptor 2A): involved in, ISO; IEA
- Bcl10 (B cell leukemia/lymphoma 10): acts upstream of or within, ISO PMID:10364242
- Sirt2 (sirtuin 2): involved in, IMP PMID:17521387
- Fadd (Fas associated via death domain): involved in, IMP PMID:12887920; IDA PMID:8565075
- Ptgis (prostaglandin I2 (prostacyclin) synthase): involved in, ISS; IEA; ISO
- Fap (fibroblast activation protein): involved in, IDA PMID:15133496
- Bok (BCL2-related ovarian killer): involved in, ISS; IEA; ISO

Genes annotated directly: involved in, ISO (4):
- Cxcr3 (C-X-C motif chemokine receptor 3)
- Dlc1 (deleted in liver cancer 1)
- Rbm10 (RNA binding motif protein 10)
- Trp53bp2 (transformation related protein 53 binding protein 2)

Genes annotated directly: involved in, IEA; ISO (5):
Casp9 Hspd1 Htra2 Ndufa13 Trp53

GO term: positive regulation of execution phase of apoptosis
Any process that activates or increases the frequency, rate or extent of execution phase of apoptosis.
Identifier: GO:1900119
Synonyms: up regulation of execution phase of apoptosis; up-regulation of execution phase of apoptosis; upregulation of execution phase of apoptosis
Parent terms: is a positive regulation of apoptotic process; is a regulation of execution phase of apoptosis
Regulates: positively regulates execution phase of apoptosis
